Organism: Rattus norvegicus
Source: Rat Genome Database disease ontology annotations
Evidence codes: ISO sequence orthology

Genes annotated directly (1):
- Lig3 (DNA ligase 3): ISO from OMIM; ISO from ClinVar PMID:25741868

Disease: mitochondrial DNA depletion syndrome 20
A mitochondrial DNA depletion syndrome characterized by variable neurogastrointestinal encephalopathy including severe gastrointestinal dysmotility, neurogenic bladder, muscle weakness and atrophy, headaches, stroke-like episodes, seizures, pyramidal signs, and learning difficulties or cognitive decline that has material basis in compound heterozygous mutation in the LIG3 gene on chromosome 17q12.
Identifier: DOID:0070451
Synonyms: LIG3-RELATED CONDITION; mitochondrial DNA depletion syndrome 20 (MNGIE type); mitochondrial neurogastrointestinal encephalomyopathy syndrome, LIG3-related; MTDPS20
Parent terms: is a autosomal recessive disease; is a mitochondrial DNA depletion syndrome; is a Mitochondrial DNA Depletion Syndrome, MNGIE Type
